microRNA: rno-miR-1306-5p
Species: Rattus norvegicus
Database: miRDB v6.0
Method: targets predicted by MirTarget, scored from 50 to 100; a score above 80 is most likely real

Predicted targets, score 80 to 90 (15):
Ankrd50, Bhlhe40, Ccnb1ip1, Colq, Fzd7, Hras, Megf8, Nsdhl, Padi1, Ppp1r17, Samm50, Scara5, Scn4b, Ubfd1, Zbtb9

Predicted targets, score 90 to 100 (10):
- Nudt13 (nudix hydrolase 13)
- Larp4b (La ribonucleoprotein 4B)
- Zbtb4 (zinc finger and BTB domain containing 4)
- Pprc1 (PPARG related coactivator 1)
- Phospho1 (phosphoethanolamine/phosphocholine phosphatase 1)
- Ctf1 (cardiotrophin 1)
- Mboat1 (membrane bound glycerophospholipid O-acyltransferase 1)
- Prpf40a (pre-mRNA processing factor 40A)
- Ifi27l2a (interferon, alpha-inducible protein 27 like 2A)
- Sptbn2 (spectrin, beta, non-erythrocytic 2)
